# oxaloacetate tautomerase activity

Organism: Mus musculus
Source: Gene Ontology annotations
Aspect: molecular function
Evidence codes: IEA electronic annotation; ISO sequence orthology; ISS sequence or structural similarity

Catalysis of the reaction: oxaloacetate = enol-oxaloacetate.

Genes annotated directly (2):
- Fahd1 (fumarylacetoacetate hydrolase domain containing 1): enables, IEA; ISS; ISO
- Fahd2a (fumarylacetoacetate hydrolase domain containing 2A): enables, IEA; ISS; ISO

Identifier: GO:0050163
Parent terms: is a intramolecular oxidoreductase activity, interconverting keto- and enol-groups
